# Pseudo-TORCH syndrome type 2

Organism: Homo sapiens
Source: Orphanet rare diseases and associated genes

A rare genetic neurological disorder characterized by severe pseudo-TORCH syndrome with signs of brain damage and occasionally systemic manifestations resembling the sequelae of congenital infection, but in the absence of an infectious agent. Characteristic features include microcephaly, white matter disease, cerebral atrophy, cerebral hemorrhage, and calcifications, among others. Affected individuals typically have seizures and respiratory insufficiency and die in infancy.

Associated genes (1):
- USP18 (ubiquitin specific peptidase 18): disease-causing germline mutation(s) (loss of function), PMID:27325888 PMID:27821552

Identifier: ORPHA:481665
Parent terms: is a Rare syndromic intellectual disability without multiple congenital anomalies/dysmorphic syndrome; is a Type 1 interferonopathy; is a Rare neurologic disease; is a Type 1 interferonopathy of childhood
